BAZ2B (Homo sapiens): relations recorded in MSigDB transcription factor motif sets

BAZ2B has its expression controlled by FOXA2; POU3F1; REL; RELA.